Organism: Caenorhabditis elegans
Source: WormEnrichr library GO Cellular Component 2018
Set type: genes annotated to a Gene Ontology cellular component

Genes (60):
act-4 B0024.4 bcf-1 C14C11.4 C17H12.6 C17H12.8 C18H7.11 C26B9.5 C29F3.7 C30E1.8 C34H4.1 C34H4.2 cav-1 cld-9 ctsa-2 ctsa-3.1 dct-17 dod-19 dod-20 F11D11.3 F20G2.5 F35E12.10 F35E12.2 F35E12.6 F53C11.1
F54E2.1 F56F10.1 gfi-1 H20E11.1 H20E11.3 hop-1 hpo-6 hsp-90 irg-4 irg-5 irg-8 K08D8.6 lec-1 lec-2 lec-4 lec-5 nep-17 nep-22 pcp-2 pcp-3 pcp-4 pho-1 sel-12 sli-1 stl-1
T19D12.4 tag-10 tag-244 tre-3 vha-1 vha-19 vps-32.1 Y12A6A.1 Y16B4A.2 Y54G2A.18

Gene list: membrane raft (GO:0045121)
